mTORC1-mediated signalling
Homo sapiens, Harmonizome dataset Reactome Pathways 2024

Link: https://reactome.org/PathwayBrowser/#/R-HSA-166208
Set type: pathway
Association: protein-pathway associations from curated pathways
Measurement: association by literature curation

Genes (24):
MTOR, EIF4EBP1, RHEB, RRAGB, RPTOR, AKT1S1, EIF4E, EEF2K, LAMTOR1, MLST8, RRAGD, LAMTOR2, FKBP1A, EIF4G1, EIF4B, LAMTOR3, SLC38A9, LAMTOR4, LAMTOR5, RRAGC, YWHAB, RPS6KB1, RRAGA, RPS6
